Organism: Homo sapiens
Source: Harmonizome dataset HMDB Metabolites of Enzymes
Set type: metabolite
Association: protein-metabolite associations by manual literature curation
Measurement: association by literature curation

Genes (34):
- APOA1 (apolipoprotein A1)
- APOA4 (apolipoprotein A4)
- APOA5 (apolipoprotein A5)
- APOB (apolipoprotein B)
- APOC3 (apolipoprotein C3)
- APOE (apolipoprotein E)
- CD36 (CD36 molecule (CD36 blood group))
- CEL (carboxyl ester lipase)
- CES1 (carboxylesterase 1)
- CETP (cholesteryl ester transfer protein)
- CPT1A (carnitine palmitoyltransferase 1A)
- CPT1B (carnitine palmitoyltransferase 1B)
- CPT2 (carnitine palmitoyltransferase 2)
- DGAT1 (diacylglycerol O-acyltransferase 1)
- DGAT2 (diacylglycerol O-acyltransferase 2)
- LIPA (lipase A, lysosomal acid type)
- LIPC (lipase C, hepatic type)
- LIPE (lipase E, hormone sensitive type)
- LIPF (lipase F, gastric type)
- LIPG (lipase G, endothelial type)
- LPL (lipoprotein lipase)
- MGLL (monoglyceride lipase)
- MOGAT1 (monoacylglycerol O-acyltransferase 1)
- MOGAT2 (monoacylglycerol O-acyltransferase 2)
- MOGAT3 (monoacylglycerol O-acyltransferase 3)
- MTTP (microsomal triglyceride transfer protein)
- P4HB (prolyl 4-hydroxylase subunit beta)
- PLB1 (phospholipase B1)
- PNLIP (pancreatic lipase)
- PNLIPRP1 (pancreatic lipase related protein 1)
- PNLIPRP2 (pancreatic lipase related protein 2 (gene/pseudogene))
- PNPLA3 (patatin like domain 3, 1-acylglycerol-3-phosphate O-acyltransferase)
- PNPLA4 (patatin like domain 4, phospholipase and triacylglycerol lipase)
- SLC27A1 (solute carrier family 27 member 1)

Set: TG(22:0/20:2n6/18:1(9Z))
Link: http://www.hmdb.ca/metabolites/HMDB46686
